# smc-6 (Structural maintenance of chromosomes protein 6 homolog smc-6)

Organism: Caenorhabditis elegans
Source: TransmiR v3, ChIP-seq

Level 1: binding at a predicted promoter (12):
- cel-mir-1832a
- cel-mir-51
- cel-mir-52
- cel-mir-56
- cel-mir-54
- cel-mir-356a
- cel-mir-4813
- cel-mir-4929
- cel-mir-58a
- cel-mir-55
- cel-mir-249
- cel-mir-239a

Level 2: binding at a promoter supported by high-throughput data (2):
- cel-mir-2215
- cel-mir-59
